Experiment (factor, PMID, method, cell type, species): SMAD4 21799915 CHIPSEQ A2780 HUMAN
Species: Homo sapiens
Database: ChEA3, literature ChIP-seq library
Content: genes bound by the factor in one published ChIP-seq study

Putative targets (2339):
A4GNT, ABCA10, ABCA12, ABCA4, ABCB1, ABCB5, ABCC1, ABHD12, ABHD17B, ABI3BP, ABRA, ABTB3, ACBD6, ACCSL, ACER3, ACMSD, ACOXL, ACP3, ACP5, ACP6, ACTC1, ACTG2, ACTL8, ACTN1, ACTR3,
ACTR3B, ACTR6, ACVR2A, ADAM10, ADAM19, ADAM22, ADAM23, ADAMDEC1, ADAMTS16, ADAMTS2, ADAMTS3, ADAMTS9, ADAMTSL1, ADAT1, ADCY2, ADCY9, ADD1, ADGRA3, ADGRB3, ADGRD1, ADGRE3, ADGRF5, ADGRG6, ADGRV1, ADK,
ADORA2B, ADORA3, ADRB2, AFAP1, AFAP1L2, AFF3, AFG1L, AGBL4, AGFG2, AGK, AGTR1, AGTR2, AHCYL2, AHI1, AIG1, AIM2, AK3, AK5, AKAP11, AKAP6, AKIRIN2, AKR1E2, ALCAM, ALK, ALMS1,
ALS2, AMIGO2, AMMECR1, AMN1, AMOT, AMOTL2, AMPD3, AMPH, ANGPT1, ANGPTL1, ANGPTL3, ANK3, ANKFN1, ANKFY1, ANKHD1, ANKIB1, ANKRD42, ANKRD44, ANKRD45, ANKRD55, ANKRD6, ANKS1B, ANO10, ANO6, ANOS1,
ANXA13, ANXA4, ANXA5, AOAH, AP2B1, AP2M1, AP3M2, APBB2, APCDD1L, APOB, APOH, APTX, AQP2, AR, ARB2A, AREG, AREL1, ARHGAP10, ARHGAP15, ARHGAP20, ARHGAP21, ARHGAP26, ARHGAP31, ARHGAP42, ARHGEF11,
ARHGEF26, ARHGEF3, ARID1B, ARID5B, ARL1, ARL15, ARL3, ARL4C, ARL9, ARMC3, ARPP21, ARRDC3, ARTN, ASAP1, ASB4, ASCC3, ASH1L, ASIC2, ASTN1, ASTN2, ASXL3, ATAD2B, ATE1, ATF6, ATF7IP,
ATG10, ATG4C, ATG5, ATG7, ATP10A, ATP13A3, ATP13A5, ATP1A1, ATP1B1, ATP1B3, ATP2B1, ATP2B2, ATP5PF, ATP6AP1L, ATP6V1D, ATP8A2, ATP9A, ATRNL1, ATXN1, ATXN10, ATXN3L, AUH, AUTS2, AVEN, AVPR1A,
AXIN2, AZIN1, B3GALT2, B3GNT5, B4GALNT3, B4GALT4, B9D1, BAALC, BABAM2, BACH2, BAGE, BAMBI, BANP, BATF3, BBS12, BBS5, BBS9, BCAR3, BCAS1, BCAS3, BCAT1, BCKDHB, BCL11A, BCL9, BDNF,
BEND2, BEND7, BET1, BHLHE22, BHLHE23, BHLHE40, BHMT2, BICC1, BICDL1, BIN2, BIN3, BLCAP, BLK, BLOC1S6, BMP10, BMP2, BMP2K, BMP4, BMP5, BMPER, BMPR1B, BNC2, BPNT2, BRCA1, BRINP1,
BRINP2, BRINP3, BSN, BTBD16, BTBD19, BTBD3, BTBD8, BUB3, BZW1, C1QL2, C1QTNF3, C2CD4B, C4BPA, C7, C9, CA10, CAB39, CABIN1, CABP5, CACNA1C, CACNA1D, CACNA1E, CACNA2D3, CACNB2, CACNB3,
CACNB4, CACNG7, CAD, CADM2, CADM3, CADPS, CALB1, CALB2, CALCR, CALCRL, CALM1, CALM2, CALN1, CAMK1D, CAMSAP2, CAMTA1, CAPN13, CAPN8, CAPZA3, CARMIL2, CASK, CASZ1, CAVIN4, CBLN4, CBX4,
CCDC102A, CCDC112, CCDC13, CCDC138, CCDC140, CCDC148, CCDC149, CCDC150, CCDC191, CCDC28A, CCDC80, CCDC88A, CCDC91, CCDC93, CCL7, CCN1, CCN2, CCN3, CCN4, CCNA1, CCND3, CCNY, CCSER1, CCSER2, CD109,
CD160, CD1B, CD2, CD247, CD276, CD302, CD34, CD3E, CD40LG, CD46, CD48, CD55, CD58, CD59, CD82, CD96, CDC14A, CDC7, CDC73, CDCA7L, CDH12, CDH13, CDH23, CDH4, CDH8,
CDHR3, CDK13, CDK5RAP2, CDK6, CDK8, CDYL, CDYL2, CELF1, CELF2, CELF4, CEMIP2, CENPF, CEP120, CEP162, CEP43, CEP44, CEP55, CERS6, CES5A, CFAP36, CFAP52, CFAP58, CGGBP1, CHCHD6, CHD1L,
CHD6, CHD7, CHD9, CHGB, CHI3L1, CHI3L2, CHN1, CHN2, CHP2, CHRM2, CHST3, CHST8, CHSY3, CKAP2L, CKAP5, CLASP1, CLCA4, CLDN1, CLDN22, CLEC14A, CLEC16A, CLEC4A, CLIC5, CLINT1, CLPB,
CLRN1, CLSTN2, CLTA, CLXN, CMC1, CMIP, CMPK1, CMTM8, CMTR2, CMYA5, CNBD1, CNGA2, CNTN1, CNTN4, CNTN5, CNTN6, CNTNAP2, CNTNAP5, COBL, COG2, COL12A1, COL19A1, COL23A1, COL24A1, COL25A1,
COL28A1, COL3A1, COL4A6, COL5A2, COL6A3, COL6A5, COMMD10, COP1, COPS3, COPZ2, COQ10B, COQ6, COQ8B, CORIN, CORO6, COX10, COX18, CPA4, CPA6, CPEB2, CPEB4, CPNE2, CPNE4, CPNE8, CPQ,
CPS1, CPSF2, CRACR2A, CRB1, CRCT1, CREB1, CREB5, CRH, CRHR2, CRIPT, CRISP3, CRISPLD1, CRTAC1, CRY1, CRYBG3, CSDE1, CSGALNACT1, CSMD1, CSNK1G3, CSTF2, CTH, CTIF, CTLA4, CTNNA2, CTNNA3,
CTNNBL1, CTNND2, CTPS2, CTSC, CUBN, CUZD1, CWC15, CWC22, CWC27, CWH43, CXCL2, CYFIP2, CYLD, CYP24A1, CYP26C1, CYP39A1, CYP4A11, CYP7B1, CYRIB, CYSLTR1, CYTH1, CYYR1, DAAM1, DAB1, DAB2IP,
DAP, DAPK1, DARS2, DBNDD2, DBR1, DBT, DCAF4L2, DCAF6, DCAF8L1, DCC, DCDC2, DCHS1, DCLK1, DCP1B, DCTN3, DCUN1D1, DDAH1, DDR2, DDX10, DDX20, DDX3X, DDX51, DDX56, DDX59, DEF6,
DEFB133, DENND10, DENND1A, DENND1B, DENND2B, DENND2C, DERA, DGKB, DGKG, DGKI, DHRS2, DHX15, DHX9, DIAPH2, DICER1, DIP2B, DIRAS3, DIS3L2, DISC1, DKK2, DLC1, DLG2, DLGAP1, DLX6, DMBX1,
DMD, DMRT2, DMRTA2, DNAH11, DNAH12, DNAH14, DNAH17, DNAH5, DNAH9, DNAJA4, DNAJC1, DNAJC10, DNAJC6, DNALI1, DNASE2B, DNHD1, DNM3, DNMBP, DOCK1, DOCK10, DOCK11, DOCK3, DOCK5, DOCK7, DOCK8,
DPH6, DPP10, DPP6, DPT, DPYD, DPYS, DSCAML1, DST, DTL, DTNB, DTWD2, DTX3, DUOXA2, DUSP1, DUSP10, DUSP14, DUSP16, DUSP22, DUSP6, DYM, DYNC2H1, DYNLRB2, DYRK2, E2F6, E2F7,
EBF1, EBF3, ECHDC3, ECI2, ECT2, ECT2L, EDA2R, EDARADD, EDIL3, EDN1, EDN3, EEIG2, EFCAB7, EFEMP1, EGFLAM, EGFR, EIF3H, EIF3J, EIF3L, EIF4G3, EIF5, ELAC1, ELAPOR1, ELAVL2, ELAVL4,
ELF2, ELK1, ELL2, ELMO1, ELMOD1, ELOVL5, ELP3, EMC2, EMILIN3, EMX2, ENDOD1, ENOSF1, ENOX1, ENOX2, ENPP2, ENSA, ENTHD1, ENTREP3, EPAS1, EPB41L1, EPB41L2, EPB41L4A, EPB41L4B, EPC2, EPDR1,
EPHA5, EPHA6, EPHB1, EPHB4, EPHX2, EPN2, ERC1, ERC2, ERN1, ERN2, ESRRG, ETFA, ETFRF1, ETNK1, ETV3, ETV5, ETV6, EVA1A, EXO1, EXOC4, EXOSC3, EXPH5, EXT1, EXT2, EYA3,
EYA4, EZH2, F2RL2, F5, FAF1, FAM120A, FAM133A, FAM13C, FAM163A, FAM167A, FAM170A, FAM178B, FAM181A, FAM234B, FAM53C, FAM76B, FAM78B, FAM91A1, FAM9B, FAM9C, FAN1, FANCC, FANCD2, FANK1, FARSB,
FAS, FASLG, FAT1, FAT2, FAT3, FBN1, FBP1, FBXL13, FBXL17, FBXL7, FBXO31, FBXO34, FBXO42, FBXO9, FBXW11, FBXW12, FBXW8, FCRL4, FEM1B, FEM1C, FER1L6, FERMT1, FEZF1, FGD4, FGD6,
FGF1, FGF10, FGF12, FGF7, FGFR1, FGFR2, FGGY, FHIP1A, FHIT, FHL1, FHL2, FIGLA, FIGN, FILIP1, FKBP9, FKTN, FLNB, FMN2, FMNL3, FMR1NB, FNDC1, FNDC7, FOS, FOXD1, FOXD2,
FOXG1, FOXI2, FOXN1, FOXN3, FOXO1, FOXP1, FOXP2, FRAS1, FRAT1, FRMD3, FRMD4A, FRMPD1, FRY, FSHB, FSIP1, FSTL1, FSTL4, FSTL5, FUT8, FZD4, FZD8, G0S2, G3BP1, G3BP2, GAB1,
GAB2, GAB3, GABBR2, GABRA1, GABRA2, GABRA3, GABRB3, GABRG3, GABRQ, GABRR2, GADD45A, GALNT13, GALNT14, GALNT17, GALNT18, GALNT2, GALNT3, GALNT7, GALNTL6, GANAB, GAP43, GARIN2, GARIN4, GARNL3, GARS1,
GATA6, GCC1, GCLM, GCM1, GCN1, GDA, GDAP1, GDAP2, GEMIN8, GEN1, GFPT1, GFRA1, GFRA2, GGTLC1, GIMAP2, GIMAP4, GIMAP8, GINS3, GIPC2, GJA5, GKAP1, GLCE, GLDC, GLI3, GLIS1,
GLIS3, GLRA1, GLRA2, GLRX, GLRX3, GLS, GMFB, GNA14, GNA15, GNAL, GNAO1, GNAQ, GNL2, GNPNAT1, GNS, GON4L, GORAB, GOSR1, GPATCH11, GPATCH8, GPBP1, GPC3, GPD1L, GPD2, GPHN,
GPN3, GPR101, GPR12, GPR143, GPR155, GPR156, GPR161, GPR39, GPR87, GPRIN2, GPRIN3, GRAMD2B, GRB14, GREB1L, GRHL2, GRIA1, GRIA2, GRIA3, GRIA4, GRID1, GRID2, GRIK1, GRIK4, GRIN2A, GRIN2B,
GRIN3A, GRM1, GRM4, GRM7, GRM8, GRPR, GSDME, GTF3C6, GUCA1C, GUCY1A2, GULP1, GYPC, H1-6, H2BW2, HACD2, HADH, HAO1, HCN1, HDAC8, HDGFL1, HEATR6, HECW2, HELT, HELZ, HERC1,
HEXA, HEY1, HHAT, HIBADH, HIF1A, HINT3, HIPK1, HIPK3, HIVEP1, HIVEP2, HIVEP3, HLF, HMCN1, HMGA2, HMGB4, HMGXB4, HNF4G, HNRNPA2B1, HOOK3, HOXB13, HPDL, HPSE2, HRH2, HRNR, HS3ST2,
HS6ST2, HSD11B1, HSD17B10, HSD17B12, HSD17B6, HSPA12A, HSPB8, HTATIP2, HTR1A, HTR1E, HTR2C, HTR4, HTR5A, HTR7, HTRA1, HTT, HUWE1, HYDIN, ICA1, ICA1L, ICOS, IER3IP1, IFI44, IFIT1B, IFNAR1,
IFT70A, IFT74, IGF1, IGFBP7, IGSF1, IGSF11, IGSF21, IKZF2, IL10RA, IL12RB2, IL15, IL17F, IL19, IL1B, IL1RAPL1, IL23A, IL33, IL37, ILDR2, IMMP2L, IMPG2, INPP4A, INPP4B, INSIG2, INSL6,
INSYN2B, INTS6L, INTS7, INTS9, IPO8, IRAG1, IRAK2, IRF2, IRS1, IRX3, IRX4, IRX6, ISCA1P1, ITGA11, ITGA6, ITGA9, ITGAE, ITGB1, ITPKB, ITPR1, IYD, JAG1, JAK2, JAKMIP1, JAM2,
JARID2, KALRN, KANK1, KAT6A, KAZN, KCNA4, KCNAB1, KCNB2, KCNC2, KCNC3, KCNC4, KCND2, KCND3, KCNE4, KCNF1, KCNH1, KCNH7, KCNH8, KCNIP1, KCNIP4, KCNJ12, KCNJ13, KCNJ16, KCNK10, KCNK12,
KCNK2, KCNK3, KCNK9, KCNMA1, KCNMB1, KCNMB3, KCNN3, KCNQ3, KCNS3, KCNT2, KCTD13, KCTD16, KCTD8, KDM1A, KDM6A, KDM8, KDR, KHDRBS2, KIAA0319L, KIAA1217, KIAA1549, KIAA1671, KIDINS220, KIF13A, KIF14,
KIF20B, KIF21A, KIF23, KIF2B, KIF3B, KIF5B, KIF5C, KIF6, KIF9, KIRREL1, KIZ, KL, KLF3, KLF6, KLF7, KLHDC10, KLHL20, KLHL38, KMT2C, KMT2E, KNG1, KRCC1, KREMEN1, KRT28, KRT71,
KRT75, KSR1, KSR2, L2HGDH, LAMB1, LAMC1, LAPTM5, LARGE1, LATS2, LBR, LCE2B, LCE2D, LCMT2, LCNL1, LDB2, LDHAL6A, LDHB, LDLRAD3, LEKR1, LELP1, LEMD3, LEPR, LEUTX, LGALSL, LGI1,
LGI2, LGR6, LHFPL1, LHFPL2, LHFPL3, LHX8, LIFR, LIMCH1, LIN28B, LIN7A, LINC03122, LINGO1, LINGO2, LIPC, LIPH, LIX1, LMCD1, LMO2, LMO3, LMOD1, LMOD3, LMX1A, LONP2, LONRF3, LORICRIN,
LOXL1, LPAR1, LPIN1, LPP, LRATD1, LRBA, LRFN2, LRFN5, LRGUK, LRIG2, LRIG3, LRP1, LRP1B, LRP2, LRP6, LRPPRC, LRRC1, LRRC17, LRRC3B, LRRC4, LRRC4C, LRRC8A, LRRC8B, LRRC8D, LRRN3,
LRRTM1, LRRTM4, LRTM1, LSAMP, LSM11, LTA4H, LTBP1, LUC7L2, LUZP6, LVRN, LY86, LY9, LYG2, LYST, LYZL1, LYZL4, MACROD2, MACROH2A2, MAGEA4, MAGEB18, MAGEC3, MAGEE2, MAGEH1, MAGI1, MAGI2,
MAGI3, MAML2, MAN2A1, MAN2B2, MANBA, MAOB, MAP10, MAP1B, MAP2K1, MAP2K3, MAP2K5, MAP3K1, MAP3K5, MAPKAPK2, MAPKAPK3, MARCO, MARK1, MARK3, MASP1, MAST2, MAST4, MAT2B, MATCAP2, MBD5, MBIP,
MBNL1, MCC, MCF2, MCHR2, MDH1, MDN1, ME3, MED10, MED13, MED14, MED27, MEGF10, MEGF11, MEIG1, MEIS1, MEIS2, MEP1A, MET, METAP1, METTL13, METTL15, MFAP3L, MFSD1, MFSD6, MGAM,
MGAT4C, MGAT5, MGMT, MGST3, MICAL2, MICAL3, MICU2, MID1, MID1IP1, MIF4GD, MITF, MKKS, MKLN1, MKX, MLANA, MLLT3, MMAA, MMADHC, MMD, MMP12, MMP13, MMP15, MMP2, MMUT, MNDA,
MOB3C, MOCS1, MORN5, MOSPD2, MPC2, MRGPRX2, MRM3, MROH2B, MRPL14, MRPL36, MSI2, MSR1, MSRA, MSRB3, MTAP, MTDH, MTERF1, MTERF3, MTNR1A, MTUS2, MTX3, MUC15, MUC16, MVB12B, MYB,
MYD88, MYH10, MYH7B, MYLK4, MYO18B, MYO1A, MYO1B, MYO1D, MYO3A, MYO6, MYOCD, MYOZ2, MYRIP, MYSM1, MYT1L, NAA11, NAA25, NAALADL2, NACA2, NAF1, NALF2, NAMPT, NAP1L2, NAP1L5, NAT2,
NBEA, NCK1, NCK2, NCKAP1, NCKAP5, NCOA1, NDFIP1, NDRG1, NDST4, NDUFA5, NEBL, NECTIN1, NEK11, NEK7, NELL1, NES, NEUROD1, NEUROD4, NF2, NFASC, NFATC2, NFE2L3, NFIA, NFIB, NFKB1,
NHEJ1, NHS, NIBAN1, NID2, NIPBL, NKAIN2, NKAIN3, NKX2-3, NKX6-1, NLGN1, NLGN4X, NLK, NLRC4, NMD3, NMNAT3, NMUR2, NOAZFP, NOG, NOL4, NOS1, NOS1AP, NOVA1, NPBWR1, NPFFR2, NPSR1,
NPY, NPY4R, NR6A1, NRCAM, NRDC, NRG1, NRG3, NRIP1, NRK, NRN1, NRP1, NRP2, NRSN1, NRXN1, NRXN3, NSMCE2, NSUN3, NT5DC3, NT5M, NTF3, NTMT2, NUAK2, NUBPL, NUDCD1, NUDT17,
NUF2, NUFIP2, NUMA1, NUP210, NUP210L, NUP93, NXPH1, NYAP2, OASL, OAT, OAZ2, ODF1, OGDHL, OGN, OLFM3, OLIG2, OPA1, OPN4, OPRK1, OPTC, OR10J5, OR10P1, OR10R2, OR10V1, OR1G1,
OR2A12, OR51G2, OR56A1, OR5D13, OR5H1, OR5H14, OR5M8, OR6P1, OR6S1, OR6Y1, OR9G1, OSBP, OSBPL2, OSBPL3, OSCP1, OSR1, OTUD7B, OTULIN, OXA1L, OXCT1, OXR1, P2RY1, P2RY10, P2RY14, PAAF1,
PABIR1, PACS1, PACSIN2, PADI1, PAK1, PAK3, PALLD, PALM2AKAP2, PAPOLB, PAPPA2, PAPSS1, PAQR3, PARD3, PARD3B, PARM1, PARN, PARP11, PARP8, PATJ, PAX2, PAX3, PAX6, PAX7, PBX1, PCBD2,
PCDH15, PCDH19, PCDH7, PCDHA1, PCDHB2, PCLO, PCM1, PCMT1, PCNA, PCNX2, PCSK1, PCSK2, PCYT1B, PDCD10, PDCD1LG2, PDCD6IP, PDE10A, PDE1A, PDE4B, PDE4D, PDE4DIP, PDGFD, PDGFRA, PDHX, PDS5B,
PDYN, PDZD2, PDZK1, PDZK1IP1, PEBP4, PEDS1-UBE2V1, PELI2, PENK, PER1, PEX10, PFDN1, PFN2, PGLYRP4, PGR, PGRMC2, PHACTR1, PHF12, PHF13, PHF20, PHF21A, PHKB, PICALM, PID1, PIGH, PIGU,
PIK3C2A, PIK3C2B, PIK3R1, PIP4K2A, PIP4K2B, PIP5K1B, PIPOX, PIR, PISD, PITPNC1, PITPNM3, PIWIL2, PJA2, PKDCC, PKHD1, PKIB, PKP1, PLA2G4A, PLAC1, PLAGL1, PLBD1, PLCB1, PLCB4, PLCG1, PLCG2,
PLCXD2, PLCXD3, PLEKHA6, PLEKHA7, PLEKHM3, PLP1, PLPBP, PLPP4, PLS1, PLSCR4, PLXDC2, PLXNA2, PLXNA4, PMCH, PNOC, PNPLA7, POFUT3, POLA1, PON1, POTEA, POTEB, POU3F2, POU3F3, POU4F3, PPA2,
PPEF2, PPFIA4, PPIP5K2, PPM1H, PPM1K, PPM1L, PPP1CA, PPP1CB, PPP1R14C, PPP1R16B, PPP1R3A, PPP2CA, PPP2R2B, PPP2R5A, PPP3CA, PPP4R1, PPP4R2, PPP4R4, PPP6R3, PRDM11, PRDM14, PRDM2, PRDX6, PRELID2, PREX2,
PRICKLE1, PRICKLE2, PRIM2, PRKAA2, PRKAB2, PRKCA, PRKCB, PRKCH, PRKD1, PRKG1, PRKN, PRKRIP1, PRKX, PRLHR, PRMT8, PROK2, PROM1, PROM2, PROX1, PRPF18, PRPF38A, PRRC2C, PRRX1, PRSS12, PRSS48,
PSD3, PSKH2, PSMA5, PSMD5, PTCD2, PTCD3, PTCH2, PTCHD3, PTGER3, PTGFR, PTGS2, PTHLH, PTN, PTP4A1, PTPDC1, PTPN1, PTPN14, PTPN21, PTPRA, PTPRC, PTPRD, PTPRG, PTPRJ, PTPRM, PTPRN2,
PTPRT, PTPRU, PTPRZ1, PTS, PXDNL, PXN, PYGB, PYGO1, QSER1, QSOX1, RAB11FIP5, RAB12, RAB18, RAB32, RAB33B, RAB3GAP2, RAB3IP, RAB6A, RABGAP1L, RABIF, RAC2, RAD21L1, RAD51B, RAET1G, RALB,
RALGPS2, RALY, RAMP3, RANBP17, RAP1GAP2, RAPGEF2, RASAL2, RASD1, RASEF, RASGEF1B, RASL11B, RASSF10, RASSF5, RBFOX1, RBL1, RBM15, RBM15B, RBM20, RBM39, RBM41, RBMS3, RBPJ, RC3H1, RCHY1, RCSD1,
RDH12, RDX, REEP3, REG3A, REG4, RELN, REPS2, RERE, RETREG1, RETREG2, REV3L, RFX3, RFX4, RFX7, RFX8, RGL1, RGPD4, RGS1, RGS13, RGS17, RGS18, RGS2, RGS4, RGS8, RHOB,
RIMS1, RIMS2, RIMS4, RIN2, RIN3, RIOX2, RIT1, RIT2, RMDN2, RNASE10, RND3, RNF112, RNF115, RNF144A, RNF144B, RNF157, RNF169, RNF216, RNF217, RNF220, RNF38, RNF7, RNGTT, ROBO1, ROBO2,
ROCK1, ROCK2, ROR1, ROR2, ROS1, RP2, RPA3, RPE65, RPGR, RPH3A, RPIA, RPL10L, RPL21, RPN2, RPS29, RPS6KA2, RPS6KC1, RPTN, RRAGC, RRAS2, RREB1, RRP15, RRS1, RS1, RSBN1L,
RSPO2, RSPO4, RSU1, RTL4, RTL8B, RUFY3, RUFY4, RXRA, RXRG, RYBP, RYK, RYR2, S100A10, S100A11, S100A7, S100A7A, SAAL1, SACK1A, SACK1F, SALL1, SALL4, SAMD4A, SANBR, SAP130, SARNP,
SASH1, SATB2, SAXO1, SAXO6, SCFD1, SCG2, SCHIP1, SCIN, SCMH1, SCML2, SCN11A, SCN4B, SCN9A, SCOC, SDC1, SDC3, SDR16C5, SEC16B, SEC22B, SEC22C, SEC23IP, SEC24D, SEH1L, SEM1, SEMA5A,
SEMA5B, SEMA6D, SEPHS1, SERGEF, SERPINA10, SERPINA7, SERPIND1, SERTAD2, SETBP1, SETMAR, SFMBT2, SFXN1, SGCA, SGCD, SGCZ, SGK1, SGK3, SGMS1, SGMS2, SH2D2A, SH3D19, SH3KBP1, SH3PXD2A, SH3PXD2B, SH3RF1,
SH3RF2, SH3RF3, SHANK1, SHANK2, SHB, SHC3, SHCBP1, SHE, SHH, SHISA3, SHISA6, SHISA9, SHROOM1, SHROOM2, SHROOM3, SIAH1, SIK3, SIM1, SINHCAF, SIPA1L2, SIX3, SIX6, SKA3, SKAP1, SKAP2,
SLAMF7, SLC10A4, SLC10A7, SLC12A2, SLC12A6, SLC16A10, SLC16A2, SLC16A4, SLC16A7, SLC16A9, SLC1A1, SLC1A3, SLC20A1, SLC22A12, SLC22A16, SLC22A23, SLC22A3, SLC22A4, SLC22A6, SLC22A9, SLC24A2, SLC24A3, SLC25A13, SLC25A21, SLC25A31,
SLC25A36, SLC25A4, SLC25A46, SLC26A11, SLC26A4, SLC26A8, SLC29A1, SLC2A10, SLC2A12, SLC30A5, SLC30A8, SLC31A2, SLC35A5, SLC35B4, SLC35C1, SLC35F1, SLC35F3, SLC35F5, SLC38A2, SLC38A4, SLC39A10, SLC39A11, SLC40A1, SLC41A1, SLC44A3,
SLC44A5, SLC4A10, SLC4A4, SLC4A8, SLC5A7, SLC6A11, SLC6A15, SLC6A17, SLC7A1, SLC7A14, SLC8A1, SLC9A2, SLC9A4, SLC9A9, SLCO1C1, SLCO2B1, SLIT3, SLK, SMAD1, SMAGP, SMARCA2, SMG7, SMIM43, SMOC2, SMPX,
SMYD2, SNIP1, SNRNP48, SNRPB, SNRPE, SNTB1, SNTG1, SNUPN, SNX10, SNX13, SNX2, SNX27, SNX9, SOAT1, SOBP, SOCS5, SORBS1, SORCS3, SOX17, SOX5, SOX6, SOX9, SP100, SP8, SPAG16,
SPAG17, SPANXN3, SPATA17, SPATA18, SPATA6, SPATS2, SPATS2L, SPEF2, SPHKAP, SPINK2, SPINK5, SPINK6, SPINK7, SPIRE1, SPP2, SPRR2F, SPRR2G, SPTBN1, SPTBN5, SPTLC1, SPTLC2, SPTLC3, SPTY2D1, SQOR, SRD5A2,
SREK1, SRGAP1, SRGAP2, SRGAP3, SRPX2, SRR, SRRM4, SRSF4, SRSF8, SSBP1, SSBP2, SSPN, SSTR1, SSTR4, ST3GAL3, ST6GALNAC3, ST6GALNAC5, ST7, ST8SIA4, STAC, STARD13, STAU2, STC1, STIM2, STK32A,
STK32B, STK33, STK35, STMN2, STMN4, STOX2, STRA8, STX11, STX16, STX18, SUCLG2, SUDS3, SUFU, SULT1C3, SUMF1, SUPT6H, SUSD4, SUSD6, SUV39H1, SV2C, SVOP, SYN3, SYNDIG1, SYNE1, SYNPO,
SYNPR, SYNRG, SYT1, SYT10, SYT16, SYTL5, TAB3, TACO1, TACR1, TACSTD2, TAF1, TAF7, TAFA1, TAFA2, TANC1, TANC2, TANK, TBC1D14, TBC1D7, TBCA, TBCK, TBL1XR1, TBPL1, TBX15, TBX18,
TBX19, TBX5, TCEAL4, TCEAL8, TCERG1L, TCF21, TCF7L1, TCP11L1, TDRD5, TDRD7, TEAD1, TEAD4, TECTA, TENM1, TENM2, TENM4, TES, TESPA1, TET2, TEX11, TEX13A, TEX14, TEX2, TGFBI, THBS1,
THBS4, THNSL1, THNSL2, THOC7, THRB, THSD4, THSD7A, THSD7B, TICAM2, TIMD4, TIMP3, TIMP4, TINAGL1, TIPARP, TIPE3, TJP2, TLE3, TLN2, TLR5, TM4SF18, TM4SF4, TMA7, TMC2, TMCO5A, TMEM107,
TMEM114, TMEM125, TMEM131, TMEM131L, TMEM132B, TMEM132C, TMEM144, TMEM14A, TMEM150C, TMEM154, TMEM158, TMEM163, TMEM177, TMEM200C, TMEM209, TMEM215, TMEM220, TMEM232, TMEM33, TMEM43, TMEM63C, TMEM74, TMEM87B, TMEM92, TMEM9B,
TMOD3, TMPRSS12, TMPRSS9, TMTC2, TMX2, TMX4, TNFRSF10D, TNFRSF11B, TNFSF11, TNFSF18, TNFSF8, TNFSF9, TNIK, TNNC1, TNNI3K, TNP1, TNR, TNRC6C, TNS1, TNS4, TOLLIP, TOM1L2, TOMM7, TOP1, TOP3B,
TOR1B, TOX3, TP63, TPD52L1, TPRA1, TPTE, TRAF3IP2, TRAF3IP3, TRAFD1, TRAM2, TRAPPC9, TREH, TREM1, TRERF1, TRHDE, TRHR, TRIM33, TRIM34, TRIM43B, TRIM48, TRIP12, TRIP4, TRIT1, TRPA1, TRPC4,
TRPC5, TRPC6, TRPC7, TRPM3, TRPS1, TRRAP, TSPAN19, TSPAN33, TSPAN7, TSPAN8, TSPYL1, TTBK2, TTC17, TTC29, TTC32, TTC39B, TTC39C, TTC7B, TTI1, TTLL5, TTLL7, TTN, TUT7, TWSG1, TXK,
TYR, UBE2E2, UBE2G1, UBE3B, UBL4B, UBN2, UBR1, UBR3, UBR4, UBR5, UBXN2B, UCK2, UGT2A3, UGT2B10, UGT2B4, UIMC1, ULK2, UNC5A, UNC5C, UNC5D, UNC80, USH2A, USP2, USP24, USP42,
USP47, USP49, UST, UTP18, UTP20, VANGL2, VASH2, VAT1L, VAV3, VCAN, VDAC1, VEGFA, VEPH1, VGLL3, VMP1, VOPP1, VPS13C, VPS54, VPS8, VRK1, VSIG4, VTCN1, VTI1A, VWA8, VWC2,
VWC2L, VWDE, WAPL, WARS2, WASF3, WASHC5, WDR13, WDR36, WDR43, WDR64, WDR70, WDR75, WIPF1, WLS, WNT10A, WNT5A, WSCD2, WT1, WWP1, WWTR1, XCL2, XDH, XKR4, XKR9, XPO7,
XPR1, XRRA1, XYLT1, YAF2, YLPM1, YPEL2, YTHDC1, ZAR1, ZBBX, ZBED5, ZBTB17, ZBTB20, ZBTB33, ZBTB34, ZBTB35, ZBTB38, ZBTB8A, ZC3H12B, ZC3H12D, ZC3H14, ZC3H4, ZC3HAV1, ZCCHC12, ZCCHC14, ZCCHC7,
ZDHHC11, ZDHHC17, ZDHHC7, ZEB1, ZFHX3, ZFHX4, ZFP36L1, ZFYVE9, ZHX2, ZIM2, ZMAT4, ZNF106, ZNF14, ZNF148, ZNF157, ZNF184, ZNF275, ZNF280D, ZNF281, ZNF292, ZNF3, ZNF300, ZNF32, ZNF354B, ZNF362,
ZNF366, ZNF384, ZNF385D, ZNF43, ZNF438, ZNF460, ZNF462, ZNF507, ZNF518A, ZNF518B, ZNF521, ZNF536, ZNF568, ZNF595, ZNF596, ZNF597, ZNF608, ZNF609, ZNF618, ZNF624, ZNF638, ZNF639, ZNF706, ZNF716, ZNF717,
ZNF718, ZNF800, ZNF804A, ZNF81, ZNF92, ZNRF3, ZSCAN16, ZSCAN22, ZSCAN5B, ZSWIM2, ZSWIM8, ZYG11A, ZYG11B, ZZEF1
